# oligosaccharyltransferase complex B

Organism: Bos taurus
Source: Gene Ontology annotations
Aspect: cellular component
Evidence codes: IEA electronic annotation

An oligosaccharyltransferase complex that contains STT3B as the catalytic subunit.

Genes annotated directly: part of, IEA (4):
DAD1, MAGT1, OST4, TMEM258

Identifier: GO:0160227
Synonyms: OST-B
Parent terms: is a oligosaccharyltransferase complex
